# STK31 IDG kinase ARCHS4 coexpression

Organism: Homo sapiens
Source: Enrichr library ARCHS4 IDG Coexp
Set type: genes whose expression correlates most with the named gene across public RNA-seq samples
Resource: http://amp.pharm.mssm.edu/archs4

Genes (299):
GALR1, POTEC, ZNF382, DAZL, INTU, NUGGC, RP11-778D9.4, RAD51AP2, ZNF541, DYNAP, GYG2P1, ZDHHC23, EFCAB3, KCNV1, CTD-2521M24.4, MYO9A, GTF3C3, GSTO2, MYO3B, CTD-3035D6.1, OR7D2, TMSB4XP2, SLFN12L, PCDHB1, INSL6,
RP11-354K4.1, LUZP4, CA5A, HERC2P4, DELEC1, AP006285.2, RP11-267J23.1, C5orf47, PTGR3, RBM22P2, MEIKIN, OLA1P3, AC079250.1, HERC5, SPATA22, RPL7P44, CYB5R5, ZNF578, AL353898.1, LRRTM4, RP11-330L19.1, MEIOC, RPL34P27, RP1-182O16.1, HLA-L,
TMC2, CXADRP2, C1orf56, CAPRIN2, PSMA8, MYADML, RPS26P15, INCA1, SYCP3, MTHFD2P1, RP3-419C19.3, IZUMO2, ABCB9, RP11-111M22.2, CFAP97D1, NPAP1, HSPA4L, TMEM68, TDRD9, PPIAP21, PRR19, CYP46A1, RPL7P47, EFCAB6, C12orf60,
RP5-928E24.4, ZNF99, RP11-234A1.1, HSF5, CCDC172, ALG14, EPPIN, ZC3H11D, CCDC144A, MAJIN, TMSB4XP1, ODF2L, CCDC158, SOHLH1, LIN7B, RP11-484L7.1, SPATA6L, C14orf39, KIR3DX1, HTN1, AKR1B15, C2orf81, RP1-76C18.1, CD52, ZNF333,
RP11-307A17.2, RP11-526A4.1, EEF1A1P14, PKD1L2, RP11-175B9.3, RP11-536C10.3, TSPYL6, CHRNA7, ZNF471, RP11-564A8.4, TMEM78, RPL21P33, TMEM212, SLC60A2P1, RP4-612B18.1, GPR137C, AC008072.1, SLC14A2, MYO15A, GPLD1, LHFPL5, DRD5P2, AC002075.4, SMC1B, CTCFL,
C4orf36, GTF2IP7, YWHAQP5, ACOXL, LPIN3, ZPBP2, SLC25A45, AP4S1, ANKRD26P1, RPL5P22, CYP3A43, FAM124A, RP11-154D6.2, ZNF716, PNLDC1, EPS15P1, IGFL4, RPL21P134, OTUD6A, CTC-451P13.1, XRCC2, CCDC73, FBXO48, PIWIL2, H3-5,
RPS3AP5, ZNF843, RPL3P7, LINC02898, RP11-407P2.1, DDX4, AC002429.5, CDKL1, RP3-423B22.5, RPS26P47, NUBPL, RP5-1000K24.2, C10orf67, SPATA17, RPL7P6, SHCBP1L, WTIP, DCAF4L2, EIF4A1P4, SPO11, MYCBPAP, FBXO15, RNF17, MCF2L2, MAEL,
RP11-69L16.5, FAM228B, ASPA, RP11-93O17.2, CCDC200, MTCO1P2, TRAPPC3L, MARVELD3, CPEB1, ADAD2, RP11-353H3.1, HNRNPA1P54, ZNF688, RP11-153M7.3, BTBD7P1, RP11-613M5.2, NUTM1, ASB3, HCAR1, USHBP1, RPL21P129, STPG1, ZCWPW1, FKBP6, CA5B,
DMRTC2, AC004381.6, MED19, CHST5, AP005901.1, SLCO1B7, TMEM213, ACTBP2, SYCE1, POLN, ADAD1, PATE4, CCDC122, AC156455.2, RP11-749H20.3, CTC-281F24.3, VRK3, TOPAZ1, YY2, GLIPR1L2, ANHX, ANKRD20A19P, DDX53, RP11-763B22.7, RP11-646D13.1,
REDIC1, SLC25A31, MEI1, SUZ12P1, OR8B5P, RPL18AP15, INO80C, RPS26P31, RAD9B, TPH2, RP11-318C24.1, SETMAR, AP006285.1, RP11-24B13.2, LYPD4, TCTN1, RP11-391L3.5, ADNP, BCDIN3D, FAUP1, ACOT11, AP000936.1, SMPDL3A, PDZD7, RP11-355O1.7,
FTH1P3, PDE11A, ZNF665, ZBTB8B, CFAP92, DCAF4L1, RP11-777J24.1, ZNF891, LDHAL6CP, MORN3, RPL23AP57, GDPD4, KLRK1, C2orf92, CFAP69, ZNF969P, CTD-2554C21.2, RP11-484L7.2, RBM46, C18orf63, HENMT1, RP11-455G16.1, EEF1A1P22, MOGAT3, COL6A5,
TDRD6, ZDHHC15, TEX12, PPIAL4C, RP11-57C13.5, PGBD4, ULK2, RP11-74M13.4, ZNF713, NXNL2, FER1L5, AC005176.2, AL023806.1, RP11-118H4.1, TPTE2P2, RNF182, RPS26P28, CCDC169, RP11-20O24.1, SPATA4, RP1-72A23.3, ZYG11A, NPFFR1, RNF215
